Organism: Xenopus tropicalis
Source: Alliance of Genome Resources disease annotations
Evidence codes: IEA electronic annotation

Associated genes (1):
- exosc3 (exosome component 3): implicated via orthology, IEA based on EXOSC3 (Hsa), RRP40 (Sce), Rrp40 (Dme), exosc3 (Dre)

Disease: pontocerebellar hypoplasia type 1B
A severe pontocerebellar hypoplasia that is characterized by hypotonia, progressive microcephaly and developmental delay, has material basis in autosomal recessive inheritance of mutation in the EXOSC3 gene.
Identifier: DOID:0060266
Synonyms: EXOSC3-RELATED CONDITION; PCH1B
Parent terms: is a autosomal recessive disease; is a pontocerebellar hypoplasia type 1
